Organism: Homo sapiens
Source: Harmonizome dataset GO Biological Process Annotations 2023
Set type: biological process
Association: gene-biological process associations from curated gene annotations
Measurement: association by literature curation

Genes (12):
- FUT4 (fucosyltransferase 4)
- FUT9 (fucosyltransferase 9)
- ADTRP (androgen dependent TFPI regulating protein)
- AKT1 (AKT serine/threonine kinase 1)
- ASS1 (argininosuccinate synthase 1)
- WNK1 (WNK lysine deficient protein kinase 1)
- SKAP1 (src kinase associated phosphoprotein 1)
- PPARA (peroxisome proliferator activated receptor alpha)
- MDK (midkine)
- FUT7 (fucosyltransferase 7)
- MIA3 (MIA SH3 domain ER export factor 3)
- LCK (LCK proto-oncogene, Src family tyrosine kinase)

Set: regulation of leukocyte cell-cell adhesion
Any process that modulates the frequency, rate or extent of leukocyte cell-cell adhesion. (Gene Ontology, GO_1903037)
Link: http://amigo.geneontology.org/amigo/term/GO_1903037
